Organism: Homo sapiens
Source: miEAA, miRWalk GO mature

microRNAs (63):
hsa-let-7a-5p hsa-let-7b-5p hsa-miR-1-3p hsa-miR-100-5p hsa-miR-101-3p hsa-miR-106b-5p hsa-miR-122-5p hsa-miR-1226-3p hsa-miR-1229-3p hsa-miR-124-3p hsa-miR-125b-5p hsa-miR-128-3p hsa-miR-1301-3p hsa-miR-130b-3p hsa-miR-132-3p hsa-miR-148b-3p hsa-miR-155-5p hsa-miR-16-5p hsa-miR-17-3p hsa-miR-183-5p hsa-miR-192-5p hsa-miR-193b-3p hsa-miR-19b-3p hsa-miR-204-5p hsa-miR-20a-5p
hsa-miR-21-5p hsa-miR-210-3p hsa-miR-211-5p hsa-miR-215-5p hsa-miR-218-5p hsa-miR-222-3p hsa-miR-23a-3p hsa-miR-25-3p hsa-miR-26a-5p hsa-miR-26b-5p hsa-miR-30a-5p hsa-miR-30b-5p hsa-miR-30c-5p hsa-miR-3177-3p hsa-miR-32-5p hsa-miR-320a-3p hsa-miR-324-3p hsa-miR-331-3p hsa-miR-335-5p hsa-miR-33a-5p hsa-miR-346 hsa-miR-34a-5p hsa-miR-373-3p hsa-miR-375-3p hsa-miR-421
hsa-miR-455-3p hsa-miR-484 hsa-miR-615-3p hsa-miR-652-3p hsa-miR-7-5p hsa-miR-744-5p hsa-miR-769-3p hsa-miR-877-3p hsa-miR-92a-3p hsa-miR-93-3p hsa-miR-93-5p hsa-miR-96-5p hsa-miR-98-5p

microRNA set: GO0030176 integral to endoplasmic reticulum membrane
